Chronic Infantile Neurological, Cutaneous, and Articular Syndrome
Homo sapiens, DisGeNET, curated associations

UMLS: C0409818
Class: Disease or Syndrome

Associated genes (4):
- NLRP3 (NLR family pyrin domain containing 3): score 1.00; CTD, GENOMICS_ENGLAND, ORPHANET, UNIPROT; 11 papers
- NLRC4 (NLR family CARD domain containing 4): score 0.51; CTD, ORPHANET; 1 papers
- MME (membrane metalloendopeptidase): score 0.31; CTD; 1 papers
- PLCG2 (phospholipase C gamma 2): score 0.30; CTD; 0 papers
